Organism: Mus musculus
Source: CellMarker 2.0
Tissue: Mammary gland
Condition: normal

Marker genes (4):
- Acta2 (actin alpha 2, smooth muscle, aorta): single-cell sequencing (PMID 29225342)
- Krt14 (keratin 14): single-cell sequencing (PMID 29225342)
- Krt4 (keratin 4): single-cell sequencing (PMID 29225342)
- Oxtr (oxytocin receptor): single-cell sequencing (PMID 29225342)

Cell type: Myoepithelial cell, Mammary gland
Cell Ontology: CL:0000185
Papers: Differentiation dynamics of mammary epithelial cells revealed by single-cell RNA sequencing. Nature communications 2017 (PMID 29225342)
